Organism: Homo sapiens
Source: TransmiR v3, ChIP-seq

Level 1: binding at a predicted promoter (21):
hsa-mir-10396a, hsa-mir-10401, hsa-mir-12136, hsa-mir-1302-10, hsa-mir-144, hsa-mir-203b, hsa-mir-3648-1, hsa-mir-3648-2, hsa-mir-4429, hsa-mir-451a, hsa-mir-4712, hsa-mir-4732, hsa-mir-548z, hsa-mir-5704, hsa-mir-582, hsa-mir-6724-1, hsa-mir-6724-2, hsa-mir-6724-3, hsa-mir-6859-2, hsa-mir-7-3, hsa-mir-9-3

Level 2: binding at a promoter supported by high-throughput data (19):
hsa-mir-6816 hsa-mir-548d-1 hsa-mir-6804 hsa-mir-4756 hsa-mir-6832 hsa-mir-6859-3 hsa-mir-6508 hsa-mir-1306 hsa-mir-4646 hsa-mir-3121 hsa-mir-1254-1 hsa-mir-5091 hsa-mir-6803 hsa-mir-203a hsa-mir-3662 hsa-mir-6802 hsa-mir-4738 hsa-mir-3618 hsa-mir-3115

Transcription factor: METTL14 (methyltransferase 14, N6-adenosine-methyltransferase non-catalytic subunit)
